# GOBP_RESPONSE_TO_ARSENIC_CONTAINING_SUBSTANCE

Organism: Homo sapiens
Source: MSigDB 2026.2.Hs, GO biological process

response to arsenic-containing substance

Members (28):
- VCP (valosin containing protein)
- RBM4 (RNA binding motif protein 4)
- HSF1 (heat shock transcription factor 1)
- DHX36 (DEAH-box helicase 36)
- DDX3X (DEAD-box helicase 3 X-linked)
- CPOX (coproporphyrinogen oxidase)
- AQP9 (aquaporin 9)
- GSTK1 (glutathione S-transferase kappa 1)
- NEFL (neurofilament light chain)
- ATR (ATR checkpoint kinase)
- ALAD (aminolevulinate dehydratase)
- SLC38A2 (solute carrier family 38 member 2)
- GSTO2 (glutathione S-transferase omega 2)
- SRRT (serrate, RNA effector molecule)
- CYP1A1 (cytochrome P450 family 1 subfamily A member 1)
- HNRNPA1 (heterogeneous nuclear ribonucleoprotein A1)
- FECH (ferrochelatase)
- MKNK2 (MAPK interacting serine/threonine kinase 2)
- DAXX (death domain associated protein)
- GSTO1 (glutathione S-transferase omega 1)
- MAPK13 (mitogen-activated protein kinase 13)
- SERPINF1 (serpin family F member 1)
- GRIA1 (glutamate ionotropic receptor AMPA type subunit 1)
- ZFAND1 (zinc finger AN1-type containing 1)
- ZC3H12A (zinc finger CCCH-type containing 12A)
- UROS (uroporphyrinogen III synthase)
- PPIF (peptidylprolyl isomerase F)
- RNF4 (ring finger protein 4)

Exact source: GO:0046685
